Organism: Gallus gallus
Source: Gene Ontology annotations
Aspect: biological process
Evidence codes: IBA biological aspect of ancestor; IEA electronic annotation

Genes annotated directly (7):
- BCL2 (BCL2 apoptosis regulator): involved in, IEA
- CD63 (CD63 molecule): involved in, IEA
- HPS3 (HPS3, biogenesis of lysosomal organelles complex 2 subunit 1): involved in, IBA
- KIT (KIT proto-oncogene, receptor tyrosine kinase): involved in, IEA
- LYST (lysosomal trafficking regulator): involved in, IBA; IEA
- MLPH (melanophilin): involved in, IBA
- TYR (tyrosinase): involved in, IBA

Further genes annotated to more specific terms (38):
ABCB6, PMEL, EDNRB2, VPS33B, PIKFYVE, HPS5, BLOC1S6, ATP6AP2, LOC419080, ADAMTS9, AP1M1, RAB38, MREG, EDNRB, AP3D1, HPS4, A0A8V0ZP65, ANKRD27, RAB17, SLC45A2, ADAMTS20, MFSD12, KIF13A, DCT, POMC,
VPS33A, BLOC1S5, RAB11A, BACE2, BLOC1S4, ENPP1, OCA2, GPR143, TYRP1, RAB32, AP1G1, HPS1, MITF

GO term: pigmentation
The accumulation of pigment in an organism, tissue or cell, either by increased deposition or by increased number of cells.
Identifier: GO:0043473
Parent terms: is a biological_process
Child terms with annotated genes: cellular pigmentation (26); pigment metabolic process involved in pigmentation (1); pigment accumulation (10); developmental pigmentation (28)
